Organism: Homo sapiens
Source: ChEA3 tissue library, retina
Content: genes co-expressed with the factor in samples of this tissue

Co-expressed genes (300):
ZNF100, ZNF85, ZNF430, DDX52, ZNF431, ZNF93, ZNF726, ZNF724, ZNF567, ZNF121, ZNF765, ATAD5, CRLF3, ICE2, SEH1L, ZNF529, ZNF850, ZNF490, ZNF708, FSD2, ZNF8, IRGQ, SLC25A40, HAUS2, ZNF530,
MCM8, ZNF284, BRIP1, ZNF69, FAM227A, C15orf40, SLC1A6, GTF2H2, RP11-420K14.6, ZNF814, TTL, ZNF587, RTKN2, ZNF426, QTRT2, ZNF546, ZNF221, LINC02210, ZNF286B, ZNF486, KATNBL1, ZNF43, G2E3, ORC6, PTPN2,
CEP89, PIK3C3, ZNF90, TRNT1, MMS22L, KNOP1, ZNF813, ZC3H8, ZNF799, CPSF2, KRABD5, ZNF527, PAXIP1, HOOK3, ZNF283, ZNF66, WDR3, ZNF887P, ZNF891, CSPG4P12, GATAD1, ZNF492, TFAP4, ZNF224, ZNF573,
ZNF826P, TMEM170A, ZNF286A, SFXN2, FAM111B, TDP1, CHRNA7, ADAT2, ZNF234, NUP43, ZNF273, ZNF101, PPIP5K2, B3GNT5, TEX10, RSPRY1, ESCO2, ARPIN, CEP152, RAD51C, AC005307.3, POLR1HASP, ATP6V0A2, GINS3, MRPL42,
RTTN, RPP14, CENPL, MRE11, ZNF780A, AC024560.3, PPHLN1, ZNF829, CEP43, CEP78, ZNF562, ZNF730, ZNF347, SMAD4, ZNF788P, GK5, PUS7L, ZNF570, XRCC2, FANCD2, LLPH, GSDMB, ZNF493, ZNF37BP, ABHD18,
MED17, ZNF557, PNPT1, SENP1, DDX18, S100PBP, AGO2, PIAS2, ZDHHC15, ACBD7, BNIP3P10, SEPTIN14, DHODH, GPALPP1, UTP6, ZNF225, DTWD1, METTL2B, CHAF1B, MTERF1, BRI3BPP1, SMG1, TTF2, LINS1, KIAA0586,
HAUS3, RPGRIP1L, ZNF382, ZBTB25, ZCCHC8, RPL7L1, TUBD1, FLVCR1, NLN, IBA57, PDE10A, METTL8, PTGES3L, GINS1, USP8, DMAC2L, NUP42, BLM, FER, CDC27, WDR12, THAP6, GNL2, PLCXD1, TCEANC2,
DGKH, GSTCD, USP15, MTND2P40, C2orf92, DZANK1, LRRC37A9P, MTBP, SYT16, CEP135, YWHAQP7, ZNF280D, CEP76, PLEKHM1P1, ZBTB8B, C17orf75, SPATA33, RP11-271K11.5, CCDC150, PEX26, LRCH3, ZNF321P, RAD51D, MEIOC, CTD-2623N2.3,
DRC8, SMCHD1, LTO1, KNTC1, ZNF439, MTAP, RP11-63N3.2, NEU3, DNTTIP2, POC1B, RP11-527L4.9, FRA10AC1, RAD54L2, WDR72, PINLYP, MTRF1L, BTBD1, ZNF766, ARL10, NPIPB4, ZNF200, ZNF26, CARD8, TYW5, NCBP3,
ZNF674, RP11-15H20.8, UBE2Q2P2, TRMU, MITD1, PCNX4, ZC3H14, SNRPD1, CLEC2D, HEMK2, ZBTB8A, INIP, NBPF1, ZNF785, ZNF506, ZNF558, ORC2, MAPKAPK5, ZNF442, CCDC77, FAF2P1, KCTD19, BNIP3P40, TIMM23B, EIF2AK2,
RP11-927P21.12, SNX6P1, TAF8, RBM28, FIRRM, RBL1, ZNF445, RNF138, ZNF621, POLR2J2, B4GALNT2, ERCC4, MCM9, CDKL1, SRGAP2B, SLC35A3, UBA6, TPM3P9, RP11-452K20.1, RP11-814E24.3, ZNF480, MPV17L, ZNF226, AGO3, CENPK,
CEP162, TEX35, GUF1, NUDCD2, AP1S2P1, SLC35D4, GFOD2, CCN6, PACRGL, BNIP3P24, TIMM50, RP11-454F8.2, EP400P1, CTD-2542C24.2, NBPF9, RP11-111M22.2, FUT1, ZNF20, CRYBB2P1, KIAA1755, GLB1L3, COA7, ZNF383, LRRC74BNL, GJC1

Transcription factor: ZNF714 (zinc finger protein 714)
